Organism: Xenopus laevis
Source: Gene Ontology annotations
Aspect: biological process
Evidence codes: ISA sequence alignment

Genes annotated directly (1):
- fgf9.S (fibroblast growth factor 9 S homeolog): acts upstream of or within, ISA PMID:16219985

GO term: positive regulation of vascular endothelial growth factor receptor signaling pathway
Any process that activates or increases the frequency, rate or extent of vascular endothelial growth factor receptor signaling pathway activity.
Identifier: GO:0030949
Synonyms: positive regulation of vascular endothelial growth factor receptor signalling pathway; positive regulation of VEGF receptor signaling pathway; positive regulation of VEGF receptor signalling pathway; up regulation of vascular endothelial growth factor receptor signaling pathway; up-regulation of vascular endothelial growth factor receptor signaling pathway; upregulation of vascular endothelial growth factor receptor signaling pathway
Parent terms: is a positive regulation of signal transduction; is a regulation of vascular endothelial growth factor receptor signaling pathway
Regulates: positively regulates vascular endothelial growth factor receptor signaling pathway
